Curated Gene Ontology annotations of one organism
Evidence codes: ISS sequence or structural similarity

mitochondrial inner membrane (cellular component, GO:0005743)
- MT-CYB (Cytochrome b): located in, ISS

Organism: Eunectes notaeus
